radial spoke head
Bos taurus, Gene Ontology annotations

Protein complex forming portion of the radial spoke that is orthogonal to the elongated stalk and which projects towards the central pair of microtubules within the ciliary or flagellum axoneme.

Identifier: GO:0001535
Synonyms: radial spokehead
Parent terms: is a protein-containing complex; part of radial spoke
Aspect: cellular component
Evidence codes: IEA electronic annotation; ISS sequence or structural similarity

Genes annotated directly (3):
- RSPH3 (radial spoke head 3): part of, ISS
- RSPH6A (radial spoke head 6 homolog A): part of, IEA
- RSPH9 (radial spoke head component 9): part of, ISS
